Organism: Homo sapiens
Source: Probes & Drugs

Targets (4):
- GRIA4 (glutamate ionotropic receptor AMPA type subunit 4): positive allosteric modulator; drug target
- GRIA1 (glutamate ionotropic receptor AMPA type subunit 1): positive allosteric modulator; drug target
- GRIA3 (glutamate ionotropic receptor AMPA type subunit 3): positive allosteric modulator; drug target
- GRIA2 (glutamate ionotropic receptor AMPA type subunit 2): positive allosteric modulator; drug target

Compound: TAK-653
